Organism: Homo sapiens
Source: Gene Ontology annotations
Aspect: biological process
Evidence codes: IDA direct assay; IEA electronic annotation

Genes annotated directly (2):
- DARS2 (aspartyl-tRNA synthetase 2, mitochondrial): involved in, IDA PMID:15779907; IDA PMID:17384640
- YARS2 (tyrosyl-tRNA synthetase 2): involved in, IDA PMID:15779907; IDA PMID:15840810; IDA PMID:17997975

Genes annotated directly: involved in, IEA (11):
AARS1, AARS2, AARSD1, EARS2, EPRS1, FARS2, FARSA, QARS1, TARS1, TARS2, TARS3

Further genes annotated to more specific terms (34):
AIMP1, AIMP2, CARS1, CARS2, DALRD3, DARS1, EEF1E1, FARSB, GARS1, GATB, GATC, HARS1, HARS2, IARS1, IARS2, KARS1, LARS1, LARS2, LRRC47, MARS1, MARS2, NARS1, NARS2, PARS2, QRSL1,
RARS1, RARS2, SARS1, SARS2, VARS1, VARS2, WARS1, WARS2, YARS1

GO term: tRNA aminoacylation
The chemical reactions and pathways by which the various amino acids become bonded to their corresponding tRNAs. The most common route for synthesis of aminoacyl tRNA is by the formation of an ester bond between the 3'-hydroxyl group of the most 3' adenosine of the tRNA and the alpha carboxylic acid group of an amino acid, usually catalyzed by the cognate aminoacyl-tRNA ligase. A given aminoacyl-tRNA ligase aminoacylates all species of an isoaccepting group of tRNA molecules.
Identifier: GO:0043039
Synonyms: aminoacyl-tRNA biosynthesis; aminoacyl-tRNA biosynthetic process; tRNA charging
Parent terms: is a tRNA metabolic process; is a amino acid activation
Child terms with annotated genes: tRNA aminoacylation for protein translation (44); glutaminyl-tRNAGln biosynthesis via transamidation (3)
